Gene set: MP_ABSENT_ENAMEL
Species: Mus musculus
Database: MSigDB 2026.2.Mm, Mammalian Phenotype Ontology
Description: absence of the hard outer coating of the exposed portion of the tooth
Exact source: MP:0003404

Members (6):
Pax9 Enam Fam20a Sp6 Ambn Fam20c
